Disease: glucose transporter type 1 deficiency syndrome 1
Species: Rattus norvegicus
Database: Rat Genome Database disease ontology annotations
Description: A glucose transporter type 1 deficiency syndrome characterized by infantile-onset epileptic encephalopathy associated with delayed development, acquired microcephaly, and complex movement disorders.
Identifier: DOID:0070561
Synonyms: classic glucose transporter type 1 deficiency syndrome; classic GLUT1 deficiency syndrome; classic GLUT1-DS; De Vivo disease; Encephalopathy Due To Glut1 Deficiency; GLUT1 deficiency syndrome 1
Parent terms: is a glucose transporter type 1 deficiency syndrome
Evidence codes: ISO sequence orthology; ISS sequence or structural similarity

Genes annotated directly (1):
- Slc2a1 (solute carrier family 2 member 1): ISO from OMIM; ISO from ClinVar PMID:10196171; ISS from MouseDO
